Transcription factor: ZNF652 (zinc finger protein 652)
Species: Homo sapiens
Database: ChEA3 tissue library, ovary
Content: genes co-expressed with the factor in samples of this tissue

Co-expressed genes (300):
SKIDA1, SPN, CSF2RBP1, NKD2, SSX5, BTF3P4, CAMK4, CHRM2, ALDH7A1P2, TIRAP, IGHVIV-44-1, ABCB5, RBM33, GGN, ANOS2P, LIMD2, GZMM, CACNA1H, CSNK1G1, NLRP1, MAX, PF4, ETV4, DLGAP3, NUS1P1,
GDF1, MNT, BAZ2A, ZBTB12BP, RPL7L1P4, GRAP2, HLX, CH17-38B12.4, TNFRSF4, JAKMIP3, MMP9, SLC25A42, CCDC32, KRT72, NOS1, LDB3, KXD1, MPEG1, RNF175, AXIN1, GSE1, BCL11B, IGLV1-51, TBC1D26, KCNC4,
LRRC74B, PAX4, MTND5P15, SHFL, CSMD1, POM121, PLCB2, TIFAB, TNFRSF21, CHRNB1, RP11-29H23.6, CREB5, CD68, SLC22A20P, H2BP1, ZNF462, SLC25A2, ZNF446, IGHA1, RP11-106M3.2, RP11-12J10.3, RP11-512N21.1, CD99P1, NLRC3, KIFC1,
RP11-404F10.5, CD22, ADGRG5, PPEF1, HBZP1, HBA2, AP002414.1, SEPTIN5, KCNJ10, CCDC160, LDLRAD4, FCMR, H2BP2, RP11-638L3.2, ADRA2A, HBA1, PRKD2, TMC8, EDARADD, CD72, MANF, ESS2, DUSP22, ABHD15, CTC-281F24.5,
USP26, IRF8, FERMT3, AC009518.3, RMND5B, DYRK1A, CTD-2666L21.3, NFATC1, TRAC, GGA2, LAMTOR5, ARHGAP45, SEPTIN1, CD37, EVI2B, STAT5A, TIGIT, TSSK6, MEF2C, SYT2, TRBC1, NHSL2, AGAP2, CARMIL2, GRIA3,
SELPLG, TRPS1, BNC2, C1QL2, SEPTIN3, SDHAP2, GFI1, CIB2, PSKH1, TBX4, NAPSB, LIMD1, POM121C, RP1-130L23.1, ERF, IGLV10-67, LILRA4, IGLL5, PRKCB, GNG13, PRR12, NALF2, TBC1D27P, CCL21, IRF2,
POMT1, ELAVL3, PIK3R6, PTAFR, PTPRCAP, PTGER4, AC114755.7, GP1BA, AC091813.2, ZAP70, DND1P1, CAPN13, PSMD10P3, SLC35B3, SNHG32, LCP2, MS4A1, IL2RB, TNIP3, IKZF1, RP11-90P16.1, NR2F2, CD3E, CECR7, CLSTN2,
ATP2A3, RP11-146F11.2, GMIP, CLN6, SH2D3C, GHRL, SASH3, TMEM35A, VEGFB, GUCY2D, ZNF75A, CBY3, CTBP1, GTF2H2, HINT3, CD27, GOLGA2P11, CTA-150C2.20, ERMARD, CD7, HIVEP3, DGKA, DHFR2, ANKRD44, RP11-719L21.1,
TP53I11, RUSF1, AC003006.7, ESCO1, AKNA, IGHD, RPL26P34, RAC2, NUTF2P3, LGALS9, RAB3IP, MLYCD, PRF1, OR1AB1P, RNF166, CCAR1, GOLGA2, KLHL26, RNASE10, CD79A, KIF21B, PYGM, TLE2, CARNS1, RHOBTB2,
CLDN5, WDR90, TLE3, CTB-133G6.1, TNFRSF13C, TMEM127, WDFY4, SNX20, LILRB1, ZBTB45, ARRB2, PHOSPHO1, RP11-1212A22.1, TAGAP, ZNF746, RASAL3, RP11-188C12.2, INPP5D, RASGRP2, ADCY9, CTD-2085J24.5, IGHG4, GXYLT1P2, PLVAP, MYO1G,
SLA2, ARHGAP30, ZSWIM1, RP11-344L21.1, CORO1A, TBC1D22A, PTK2B, NLRC5, ARRB1, RUNDC3B, TRBC2, VPS36, RP11-231C14.4, GP9, NKD1, BLK, AC136896.2, INSYN2A, EHD2, SCML4, ITGB2, OR52K3P, CTXN1, LMF1, MAU2,
DEGS2, LAT2, EXOC3L4, CTD-2017C7.3, RP11-511P7.4, JAK3, CD300LF, MAPK9, ITGAL, MIDN, STAB1, SLCO4C1, SIAE, TRAF1, CH17-60O17.4, CD40LG, INSM1, IGLV5-48, PSMB10, SENP1, ADGRA2, ZMIZ2, SPDYE2, GRIP2, CTDSP1
